Organism: Aspergillus nidulans FGSC A4
Source: Gene Ontology annotations
Aspect: biological process
Evidence codes: IBA biological aspect of ancestor

Genes annotated directly (1):
- kipB (kinesin family protein kipB): involved in, IBA

GO term: mitotic chromosome movement towards spindle pole
The cell cycle process in which the directed movement of chromosomes from the center of the spindle towards the spindle poles occurs. This mediates by the shortening of microtubules attached to the chromosomes, during mitosis.
Identifier: GO:0007079
Synonyms: chromosome migration to spindle pole during mitosis; chromosome movement towards spindle pole during mitosis; mitotic chromosome movement to spindle pole; mitotic sister chromosome movement towards spindle pole; sister chromosome movement towards spindle pole during mitosis
Parent terms: is a chromosome movement towards spindle pole; is a mitotic cell cycle process; part of mitotic sister chromatid segregation
